Disease: pulmonary embolism
Species: Saccharomyces cerevisiae S288C
Database: Alliance of Genome Resources disease annotations
Description: An artery disease characterized by a blockage of the main artery of the lung or one of its branches by a substance that has travelled from elsewhere in the body, e.g. a blood clot.
Identifier: DOID:9477
Synonyms: pulmonary artery embolism; pulmonary embolisms; pulmonary embolus; pulmonary thromboembolism; pulmonary thromboembolisms
Parent terms: is a pulmonary artery disease; is a Embolism
Evidence codes: IEA electronic annotation

Associated genes (2):
- BUD2 (GTPase-activating protein BUD2): implicated via orthology, IEA based on DAB2IP (Hsa)
- SAM4 (S-adenosylmethionine-homocysteine S-methyltransferase SAM4): implicated via orthology, IEA based on BHMT (Hsa)
